Organism: Mus musculus
Source: miEAA, GO Annotations indirect mature

microRNAs (3):
mmu-miR-15a-5p, mmu-miR-16-5p, mmu-miR-27a-3p

microRNA set: COP9 signalosome assembly (GO:0010387)
